Disease: schwannomatosis
Species: Xenopus tropicalis
Database: Alliance of Genome Resources disease annotations
Description: A RASopathy characterized by the development of schwannomas or hybrid nerve sheath tumors.
Identifier: DOID:3204
Synonyms: congenital cutaneous neurilemmomatosis; neurilemmomatosis; neurinomatosis; SWN
Parent terms: is a RASopathy; is a neurilemmoma; is a neurofibromatosis
Child terms with annotated genes: schwannomatosis 1 (1); schwannomatosis 2 (1); vestibular schwannomatosis (4)
Evidence codes: IEA electronic annotation

Associated genes (3):
- coq6 (coenzyme Q6 monooxygenase): implicated via orthology, IEA based on COQ6 (Sce)
- lztr1 (leucine zipper like post translational regulator 1): implicated via orthology, IEA based on LZTR1 (Hsa)
- smarcb1 (SWI/SNF related BAF chromatin remodeling complex subunit B1): implicated via orthology, IEA based on SMARCB1 (Hsa)

Further genes annotated to more specific terms (3):
vegfb, vegfa, nf2
